protein histidine kinase activity
Saccharomyces cerevisiae S288C, Gene Ontology annotations

Catalysis of the reaction: ATP + protein L-histidine = ADP + protein phospho-L-histidine.

Identifier: GO:0004673
Synonyms: histidine kinase activity; protein-histidine kinase activity
Parent terms: is a protein kinase activity; is a phosphotransferase activity, nitrogenous group as acceptor
Child terms with annotated genes: phosphorelay sensor kinase activity (1)
Aspect: molecular function
Evidence codes: IDA direct assay; IEA electronic annotation

Genes annotated directly (1):
- SLN1 (histidine kinase): enables, IDA PMID:8808622; IEA
